Organism: Macaca mulatta
Source: Gene Ontology annotations
Aspect: molecular function
Evidence codes: IEA electronic annotation

Genes annotated directly (1):
- CLN5 (CLN5 lysosomal BMP synthase): enables, IEA

GO term: bis(monoacylglycero)phosphate synthase activity
Catalysis of the reaction: 2 3-acyl-sn-glycero-1-phospho-(1'-sn-glycerol) = 3-acyl-sn-glycero-1-phospho-(3'-acyl-1'-sn-glycerol) + sn-glycero-1-phospho-(1'-sn-glycerol).
Identifier: GO:0160121
Parent terms: is a acyltransferase activity, transferring groups other than amino-acyl groups
